Organism: Caenorhabditis elegans
Source: Alliance of Genome Resources disease annotations
Evidence codes: IEA electronic annotation

Associated genes (1):
- ttx-7 (Inositol monophosphatase ttx-7): implicated via orthology, IEA based on IMPA1 (Hsa)

Disease: autosomal recessive intellectual developmental disorder 59
An autosomal recessive intellectual developmental disorder that has material basis in homozygous mutation in the IMPA1 gene on chromosome 8q21.
Identifier: DOID:0081221
Synonyms: IMPA1-RELATED CONDITION; INTELLECTUAL DISABILITY, AUTOSOMAL RECESSIVE 59; mental retardation, autosomal recessive 59; MRT59
Parent terms: is a autosomal recessive intellectual developmental disorder
